GO term: brahma complex
Species: Candida albicans SC5314
Database: Gene Ontology annotations
Description: A SWI/SNF-type complex that contains 8 to 14 proteins, including both conserved (core) and nonconserved components; contains the ATPase product of the Drosophila brm (brahma) or mammalian SMARCA2/BAF190B/BRM gene, or an ortholog thereof.
Identifier: GO:0035060
Synonyms: BRM complex
Parent terms: is a SWI/SNF superfamily-type complex
Aspect: cellular component
Evidence codes: IEA electronic annotation

Genes annotated directly (1):
- RSC9: part of, IEA
